Transcription factor: ZNF449 (zinc finger protein 449)
Species: Homo sapiens
Database: ChEA3 tissue library, prostate
Content: genes co-expressed with the factor in samples of this tissue

Co-expressed genes (300):
RBAK, ZBTB1, ZNF441, FMR1, RLIM, HDAC8, TRAPPC6B, ATRX, ZNG1A, ZDHHC21, TTC14, CHIC1, ZSCAN23, PRP4K, MOB1B, CHM, IFT88, ZC2HC1A, CCDC14, DNAJB14, PRPF39, CLOCK, ZDHHC17, ZNF41, RBM41,
THOC1, SECISBP2L, TCAF1, PHF20L1, PTAR1, HCFC2, ZHX1, RALGAPB, SNX13, CPSF6, SMCHD1, ZFYVE16, RASA1, KIDINS220, SMARCAD1, BRWD1, LUC7L2, LNPK, SPICE1, FBXO38, SPIN3, CUL4B, ZNF782, PPP6R3, ZNF33A,
FAM76B, FAM199X, CASD1, TBCEL, PANK3, ZNF616, CAPN7, PPM1A, APPBP2, TLK2, ZNF252P, PCMTD1, ZNF510, DCAF16, AL354822.1, BDP1, FAR1, VTI1B, FKTN, ZNF17, C9orf72, RBM12, TTC3, ZNF780B, AKAP11,
XIAP, PPIP5K2, ZNF84, SAMD8, MTX3, PAXBP1, RABEP1, PGGT1B, EPM2AIP1, ZNF75D, CREBZF, FAM120C, BRCC3, SYAP1, BRAF, GCNT1P1, MKLN1, ARMCX3, POLI, SLX4IP, ZNF518B, GOLGB1, WDFY1, RANBP2, ZFP62,
NPEPPS, LCORL, LYSMD3, TRIP11, PHF6, NAPB, ZNF148, SLC30A9, MTND4P32, CUL5, SENP7, ZBTB26, NEK4, USP15, RBM12B, TTC21B, UBN2, TXLNGY, ZNF189, STXBP5, PIK3C2A, TAS2R30, UBE3A, USP45, MPHOSPH9,
SLC25A46, POLG2, PCLO, STEAP2, CCDC186, NUFIP2, DMTF1, DOP1A, NBN, CEP290, PREPL, ABCA5, ATP11B, ZNF559-ZNF177, SS18, JAK2, TMEM263, ZNF197, RP11-632K20.7, WASHC4, CLASP2, ANKRD17, SNAPC3, GPR22, ZKSCAN8,
ERCC6, PUS7L, ZFX, MON2, KIAA0232, TRAPPC11, RAB8B, ZNF181, CHD1, DMXL2, ATG2B, SLC25A36, PHC3, MLH3, CRYBG3, OCRL, VPS13A, RBM27, SOCS4, RC3H2, NAPG, ZNF721, TXNDC16, ZNF33B, N4BP2,
EEA1, TTC19, SMAD5, AVL9, MBTD1, MIS18BP1, TRPM7, SLC9A7, OGA, ARFGEF1, ETNK1, DENND4C, LMAN1, ERGIC2, ZC3H14, RIF1, VN1R1, CEP57L1, LMBRD2, FBXL4, PYGO1, ALG13, KLHL28, MAP3K2, UBXN2B,
PRKAR1A, ZNF81, MRE11, ELAPOR2, AC092881.1, ZNF226, RAB5A, AFF4, MIB1, SCAF11, AKAP9, MBOAT2, STK38L, ZNF652, DENND11, APPL1, CEP57, PIAS2, GOLGA4, TMX3, MATR3, GZF1, VEZT, HNRNPH1, ZNF776,
PIKFYVE, ERCC6L2, ZNF480, VCPIP1, RP11-225N10.3, SYNJ2BP, PCNX4, PLEKHA8, DIAPH2, ZNF700, ZBTB11, CSNK1A1, LIFR, UHRF2, CENPC, TOGARAM1, PRRC1, GIGYF2, MARCHF6, MTND2P2, ZNF528, C11orf58, NKTR, ZZZ3, TP53INP1,
XPA, TMEM170B, AQR, RP11-32B5.1, RBM39, ZNF10, ZBTB44, KIF3A, POLK, CCNH, MTATP6P19, DCUN1D1, GREB1L, PIGFP2, REST, MIA3, PTK2, SCML1, KTN1, TMEM106B, RP13-210D15.8, HELZ, ZNF254, UBA5, SHPRH,
PCM1, NHLRC3, SAR1A, SKIC3, ZNF621, LNPEP, ZNF586, ZNF654, PLA2G12A, FGFR1OP2, CEP192, GABPA, DCUN1D4, STAU2, SS18L1, TMEM161B, N4BP2L2, C2CD5, AP1S2, CPEB4, ZNF182, ZMAT1, MTND2P40, ZNF12, GCC2
